# 20458058-TableS3c

Organism: Homo sapiens
Source: Harmonizome dataset GeneSigDB Published Gene Signatures
Set type: PubMedID
Association: gene-PubMedID associations by PubMedID of publication reporting gene signature
Measurement: association by data aggregation

Genes (31):
- IL2RG (interleukin 2 receptor subunit gamma)
- NECTIN1 (nectin cell adhesion molecule 1)
- TNFSF13B (TNF superfamily member 13b)
- TNFRSF17 (TNF receptor superfamily member 17)
- KCNA6 (potassium voltage-gated channel subfamily A member 6)
- CSF2RA (colony stimulating factor 2 receptor subunit alpha)
- CPT2 (carnitine palmitoyltransferase 2)
- CLN3 (CLN3 lysosomal/endosomal transmembrane protein, battenin)
- SYNRG (synergin gamma)
- CSF2RB (colony stimulating factor 2 receptor subunit beta)
- CCL5 (C-C motif chemokine ligand 5)
- HOXD10 (homeobox D10)
- IL6ST (interleukin 6 cytokine family signal transducer)
- IL2RA (interleukin 2 receptor subunit alpha)
- COL7A1 (collagen type VII alpha 1 chain)
- HTN1 (histatin 1)
- ZMYM4 (zinc finger MYM-type containing 4)
- CCR5 (C-C motif chemokine receptor 5)
- KLHL27 (kelch like family member 27)
- ADAM19 (ADAM metallopeptidase domain 19)
- EVC (EvC ciliary complex subunit 1)
- GSTT2B (glutathione S-transferase theta 2B)
- IL21R (interleukin 21 receptor)
- MAPK13 (mitogen-activated protein kinase 13)
- CLCN2 (chloride voltage-gated channel 2)
- TNFSF8 (TNF superfamily member 8)
- BLK (BLK proto-oncogene, Src family tyrosine kinase)
- PHEX (phosphate regulating endopeptidase X-linked)
- KLHL2 (kelch like family member 2)
- IL7 (interleukin 7)
- NHERF2 (NHERF family PDZ scaffold protein 2)

Study: PMID:20458058
Link: http://genesigdb.org/genesigdb/signaturedetail.jsp?signatureId=20458058-TableS3c
